alcohol-forming long-chain fatty acyl-CoA reductase (NADP+) activity
Homo sapiens, Gene Ontology annotations

Catalysis of the reaction: a long-chain fatty acyl-CoA + 2 H+ + 2 NADPH = a long-chain primary fatty alcohol + CoA + 2 NADP+. A long-chain fatty acid has an aliphatic tail containing 13 to 22 carbons.

Identifier: GO:0102965
Parent terms: is a oxidoreductase activity, acting on the aldehyde or oxo group of donors, NAD or NADP as acceptor
Aspect: molecular function
Evidence codes: IDA direct assay; IEA electronic annotation

Genes annotated directly (2):
- FAR1 (fatty acyl-CoA reductase 1): enables, IDA PMID:15220348; IDA (occurs in fibroblast) PMID:20071337; IDA PMID:24108123; IEA
- FAR2 (fatty acyl-CoA reductase 2): enables, IEA
